microRNA set: GO0050773 regulation of dendrite development
Species: Mus musculus
Database: miEAA, miRWalk GO mature

microRNAs (17):
mmu-miR-758-3p, mmu-miR-340-5p, mmu-miR-7b-5p, mmu-miR-133a-5p, mmu-miR-9-5p, mmu-miR-155-5p, mmu-miR-149-5p, mmu-miR-223-3p, mmu-miR-136-5p, mmu-miR-133a-3p, mmu-miR-425-5p, mmu-miR-26a-5p, mmu-miR-124-3p, mmu-miR-324-3p, mmu-miR-190a-5p, mmu-miR-181a-5p, mmu-miR-24-3p
